GO term: (E)-caffeate-CoA ligase activity
Species: Arabidopsis thaliana
Database: Gene Ontology annotations
Description: Catalysis of the reaction: (E)-caffeate + ATP + CoA = (E)-caffeoyl-CoA + AMP + diphosphate.
Identifier: GO:0106286
Parent terms: is a CoA-ligase activity
Aspect: molecular function
Evidence codes: EXP inferred from experiment; IEA electronic annotation

Genes annotated directly (5):
- 4CL1 (4-coumarate:CoA ligase 1): enables, EXP PMID:10417722; IEA
- 4CL3 (4-coumarate:CoA ligase 3): enables, EXP PMID:10417722; IEA
- 4CL5 (4-coumarate:CoA ligase 5): enables, EXP PMID:14769935; IEA
- 4CL2 (4-coumarate:CoA ligase 2): enables, EXP PMID:10417722; IEA
- AT4G19010 (AMP-dependent synthetase and ligase family protein): enables, EXP PMID:24838974; IEA
